# ATP synthesis

Organism: Homo sapiens
Source: PANTHER Pathway, Enrichment Map gene sets

Genes (2):
ATP5F1B, ATP5F1C

Identifier: P02721
